Gene set: increased erythrocyte cell number
Species: Mus musculus (genes given as human orthologs)
Database: Harmonizome dataset MPO Gene-Phenotype Associations
Description: greater number of the cells that transport oxygen, red blood cells, per unit (Mammalian Phenotype Ontology, MP_0003131)
Link: http://www.informatics.jax.org/searches/Phat.cgi?id=MP:0003131
Set type: phenotype
Association: gene-phenotype associations from phenotyping studies of knockout mice
Measurement: association by various assays depending on phenotype

Genes (44):
AGTR1, ANK1, ARID4A, BCL6B, CASP8, CBX7, CLEC10A, CLK1, CTNNA2, DCC, DIDO1, EGLN1, EPAS1, EPOR, ESR2, FAHD2B, FES, HMGB3, JAK1, JAK2, KIT, LCN2, MAPRE3, MDM4, MPI,
NPR3, NSUN2, PLA2G4A, PRKCD, RETREG3, RXFP2, SACK1G, SLC11A2, SLC40A1, SLX4, SOCS3, STEAP3, TET2, TFRC, TTC7A, TTLL1, VHL, XBP1, ZFPM1
